Organism: Canis lupus familiaris
Source: Gene Ontology annotations
Aspect: molecular function
Evidence codes: IEA electronic annotation

Genes annotated directly (1):
- NAT8: enables, IEA

GO term: L-cysteine-S-conjugate N-acetyltransferase activity
Catalysis of the reaction: S-substituted L-cysteine + acetyl-CoA = S-substituted N-acetyl-L-cysteine + CoA + H+.
Identifier: GO:0047198
Synonyms: cysteine-S-conjugate N-acetyltransferase activity
Parent terms: is a L-amino-acid N-acetyltransferase activity
